Structure: somite 3
Species: Danio rerio
Database: Alliance of Genome Resources curated wild-type expression
Description: Undifferentiated mesodermal component of early trunk segment 3 or metamere, derived from paraxial mesoderm; forms the myotome, sclerotome and perhaps dermatome.
Identifier: ZFA:0000732
Parent terms: is a somite
Aspect: zebrafish anatomy

Genes expressed here (20):
- cdx4 (caudal type homeobox 4): (Segmentation:10-13 somites, RNA in situ) PMID:34389276
- dao.2 (D-amino acid oxidase, tandem duplicate 2): (Pharyngula:Prim-15, RNA in situ)
- dlc (deltaC): (Segmentation:5-9 somites, RNA in situ) PMID:21761484
- fibinb (fin bud initiation factor b): (Segmentation:10-13 somites, RNA in situ) PMID:17196583
- foxc1a (forkhead box C1a): (Pharyngula:Prim-25, RNA in situ) PMID:25670796
- hoxb4a (homeobox B4a): (Segmentation:5-9 somites, RNA in situ) PMID:16860306
- hoxb5a (homeobox B5a): (Segmentation:10-13 somites, RNA in situ) PMID:16457800; (Segmentation:10-13 somites, RNA in situ) PMID:13679919
- hoxc8a (homeobox C8a): (Pharyngula:Prim-25, RNA in situ) PMID:17851529
- jag2b (jagged canonical Notch ligand 2b): (Segmentation:5-9 somites, RNA in situ) PMID:21761484
- larp6a (La ribonucleoprotein 6, translational regulator a): (Segmentation:5-9 somites, RNA in situ) PMID:19481601
- myhz1.1 (myosin, heavy polypeptide 1.1, skeletal muscle): (Hatching:Pec-fin, RNA in situ) PMID:24523292; (Larval:Protruding-mouth, RNA in situ) PMID:24523292
- myhz1.2 (myosin, heavy polypeptide 1.2, skeletal muscle): (Hatching:Pec-fin, RNA in situ) PMID:24523292; (Larval:Protruding-mouth, RNA in situ) PMID:24523292
- myo1ea (myosin IEa): (Pharyngula:Prim-25, RNA in situ) PMID:18078791
- myod1 (myogenic differentiation 1): (Segmentation:5-9 somites, RNA in situ) PMID:21871448
- ptger2a (prostaglandin E receptor 2a (subtype EP2)): (Segmentation:10-13 somites, RNA in situ) PMID:34549801
- rhogb (ras homolog family member Gb): (Segmentation:14-19 somites, RNA in situ) PMID:15937927
- ripply1 (ripply transcriptional repressor 1): (Segmentation:10-13 somites, RNA in situ) PMID:25725067
- sox11a (SRY-box transcription factor 11a): (Segmentation:14-19 somites, RNA in situ) PMID:10741422
- st8sia3 (ST8 alpha-N-acetyl-neuraminide alpha-2,8-sialyltransferase 3): (Pharyngula:Prim-15, RNA in situ) PMID:18265011
- tbx6 (T-box transcription factor 6): (Segmentation:10-13 somites, RNA in situ) PMID:25725067
